# ovo

Organism: Drosophila melanogaster
Source: GTRD 18.06
Method: at least one ChIP-seq meta-cluster of the factor in the promoter, -1000 to +100 bp from the transcription start site

Bound genes (422):
mxc Pgk HDAC1 CG3909 Smyd4-4 Phyhd1 CG6118 InR Nost CG33978 ZnT63C lncRNA:CR43963 spidey lncRNA:CR44727 lncRNA:CR43126 tyn grp snoRNA:Me28S-A774a Idh FoxK Corp sea CG6607 FBgn0027885 alpha-Man-IIa
Tmx3 CG7849 CG32645 CG1440 goe Ama CG13443 fray oc pont CG14545 Kdm4B Tina-1 pes sxc OtopLa lncRNA:CR43493 FBgn0039959 lncRNA:CR44366 red Ugalt lbe lncRNA:CR32660 subdued CG7668
mtgo Cpr62Ba CG31807 out d4 CG32814 DAAM CG12213 nuf CG14762 lncRNA:CR31840 CG34231 ND-MWFE Sptz FBgn0001981 dpr14 be Wdr37 mtg CG18428 Ent2 Liprin-gamma Zip89B Cdk12 CG4496
CG11357 dl CG5004 jvl CG4829 CG10555 CG31809 ebd1 SkpB sds22 tzn Pdp1 Rme-8 CngA Xe7 Ak1 CG1607 Asph Debcl fkh cnc CG9030 bcd l(1)G0196 mRpS18B
lncRNA:CR43626 numb Gyc76C sky CG6254 Cen lncRNA:CR45593 dachs shn FBgn0086031 Ggt-1 Dph4 jp Lpin SAK Gs2 tRNA:Ala-AGC-2-6 lncRNA:flam CG5921 CG3309 CG7943 CG16798 FBgn0050497 CG4020 CG1602
CG2663 CG13501 FBgn0026370 Cnep1r2 CG7694 C1GalTA CG4970 Trmt6 Phs asRNA:CR45198 CG32196 orion lncRNA:CR45354 RpS10b Cbs cpo Mvk TppII CG1492 Adk2 fs(1)M3 ari-1 Atpalpha jagn CG6195
Vps15 CROT CG14408 Alg13 CG13004 wrd nudC CG11638 asRNA:CR45481 RpS28b CG12075 RhoGEF64C Wnt6 Tango14 CG8420 MED22 Task7 CG17600 Fkbp14 scat CG32137 Sema5c CG2961 snoRNA:Me28S-A774b PIG-G
RpL17 zpg tank CG15877 CG2617 scaRNA:MeU5-C46 CG9503 Mnr CG12877 CG9674 AsnS lncRNA:CR44895 lncRNA:CR32385 CG5160 Msp300 rictor mRpL24 CG1142 eff CG2930 Nup43 Edc3 CG12194 CG15615 Rep
asRNA:CR44996 MED15 CG3638 CG32264 HPS1 lncRNA:CR45451 foxo lncRNA:CR44651 CG10165 CG4049 amd CG6428 FucTB ninaG FBgn0264816 CG15080 Osi2 SLC5A11 tRNA:Ala-AGC-2-7 CG33792 Kua RnrS RpL32 CG33672 bic
gus FBgn0260441 CG14411 alpha-Est10 CG3698 CG45064 Hpf1 Oxp Oli Pih1D1 l(1)G0320 Dhit WRNexo TwdlG CG43229 eag pbl FBgn0035707 Osi19 CG5958 lncRNA:CR45355 CG6927 lncRNA:CR45165 FBgn0266526 beat-IIIc
lncRNA:CR44919 CG17075 superdeath PlexA chas Atg17 Acsf2 knk CG32590 lncRNA:CR43962 CG32115 CG31871 unc-5 Grx5 Cerk Brf nxf4 Keap1 pigeon Reph Gem2 CG11294 CG3021 AnxB10 dup
CG32373 sls FBgn0036125 Ciao1 CG32816 Mkp3 CG3253 CG4586 CAP CG43886 MRP Calx Dys CG5886 CG13016 Larp7 eIF2Bbeta CG8419 Mal-A5 HmgZ Oseg6 Eh lncRNA:CR45352 betaggt-I cry
PKD lncRNA:CR34335 CG31121 lncRNA:CR46204 ValRS l(3)72Dn ScsbetaA SLO2 Flo2 CG42637 lncRNA:CR44411 CG4914 CG5611 t-cup nebu E23 Iswi COX7C Miga CG31100 Rubicon Fs CG15927 Ac78C CG7768
bbx cin Lztr1 Mtl promL AMPdeam pdgy Mical Syx4 Sirt6 bif Src64B FBgn0003328 dyl l(2)k09848 cu dysf Fim Claspin CG34038 CG18081 CG13018 CG1635 lncRNA:CR44103 CG32243
Vsx2 snoRNA:Psi28S-1232 fru fok CG10467 lncRNA:CR31044 Svil CG14968 CG42694 CG5953 dao XRCC1 shot Ulp1 Orai caps Dyrk2 pip Acer CG46306 Tm1 mei-217 papi CG33523 Bx
mei-218 mir-282 E(z) RhoL aru Toll-7 Fer1HCH Gbs-70E CG42353 shep Tob asRNA:CR44031 snsl chb CG45065 CG12316 muskelin FBgn0259247 CG9981 bbg gammaTub37C mir-4981 CG17574 Rgl PGRP-SD
lncRNA:CR43287 Ir85a CG9498 eIF4EHP FBgn0086081 FBgn0259700 Setd3 CG3376 loj lncRNA:CR45248 Vlet fs(1)N Ric CAH2 CG45060 GrlHz CG4297 CG14100 vri Fer2LCH sp3 CR15345
